abnormal amino acid metabolism
Mus musculus, Mouse Genome Informatics, Mammalian Phenotype annotations of single-gene genotypes

any anomaly in the chemical reactions and pathways involving an amino acid, including metabolic, catabolic and biosynthetic processes

Identifier: MP:0013242
Parent terms: is a abnormal metabolism

Genes whose perturbation gives this phenotype (14):
- Acsl6 (acyl-CoA synthetase long-chain family member 6): Acsl6<tm1.1Jeme>/Acsl6<tm1.1Jeme> PMID:30401738
- Gpt2 (glutamic pyruvate transaminase (alanine aminotransferase) 2): Gpt2<tm1a(KOMP)Wtsi>/Gpt2<tm1a(KOMP)Wtsi> PMID:27601654
- Dhtkd1 (dehydrogenase E1 and transketolase domain containing 1): Dhtkd1<em1Hpr>/Dhtkd1<em1Hpr> PMID:28545977
- Kynu (kynureninase): Kynu<em1Dunw>/Kynu<em1Dunw> PMID:28792876
- Mocos (molybdenum cofactor sulfurase): Mocos<em2(IMPC)Ics>/Mocos<em2(IMPC)Ics> PMID:35372998
- Nprl2 (NPR2 like, GATOR1 complex subunit): Nprl2<tm1.2Bpt>/Nprl2<tm1.2Bpt> PMID:26166573
- Letm1 (leucine zipper-EF-hand containing transmembrane protein 1): Letm1<Gt(DD0926)Wtsi>/Letm1<+> PMID:23716663; Letm1<Gt(CC0204)Wtsi>/Letm1<+> PMID:23716663
- Kmo (kynurenine 3-monooxygenase): Kmo<tm1a(KOMP)Wtsi>/Kmo<tm1a(KOMP)Wtsi> PMID:27754481
- Aldh7a1 (aldehyde dehydrogenase family 7, member A1): Aldh7a1<tm1d(EUCOMM)Hmgu>/Aldh7a1<tm1d(EUCOMM)Hmgu> PMID:32969477
- Gcdh (glutaryl-Coenzyme A dehydrogenase): Gcdh<tm1Dmk>/Gcdh<tm1Dmk> PMID:28545977
- Adsl (adenylosuccinate lyase): Adsl<em1Svap>/Adsl<em1Svap> PMID:33942714
- Haao (3-hydroxyanthranilate 3,4-dioxygenase): Haao<tm1a(KOMP)Wtsi>/Haao<tm1a(KOMP)Wtsi> PMID:27754481; Haao<em1Dunw>/Haao<em1Dunw> PMID:28792876
- Bckdk (branched chain ketoacid dehydrogenase kinase): Bckdk<Gt(OST79912)Lex>/Bckdk<Gt(OST79912)Lex> PMID:27912058
- Ndufa1 (NADH:ubiquinone oxidoreductase subunit A1): Ndufa1<tm1.1Nay>/Y PMID:28506826
